Gene list: PTEN
Species: Homo sapiens
Database: Harmonizome dataset NURSA Protein-Protein Interactions
Description: phosphatase and tensin homolog. This gene was identified as a tumor suppressor that is mutated in a large number of cancers at high frequency. The protein encoded by this gene is a phosphatidylinositol-3,4,5-trisphosphate 3-phosphatase. It contains a tensin like domain as well as a catalytic domain similar to that of the dual specificity protein tyrosine phosphatases. Unlike most of the protein tyrosine phosphatases, this protein preferentially dephosphorylates phosphoinositide substrates. It negatively regulates intracellular levels of phosphatidylinositol-3,4,5-trisphosphate in cells and functions as a tumor suppressor by negatively regulating AKT/PKB signaling pathway. The use of a non-canonical (CUG) upstream initiation site produces a longer isoform that initiates translation with a leucine, and is thought to be preferentially associated with the mitochondrial inner membrane. This longer isoform may help regulate energy metabolism in the mitochondria. A pseudogene of this gene is found on chromosome 9. Alternative splicing and the use of multiple translation start codons results in multiple transcript variants encoding different isoforms. [provided by RefSeq, Feb 2015] (NCBI Entrez Gene Database, 5728)
Link: http://www.ncbi.nlm.nih.gov/gene/5728
Set type: interacting protein
Association: protein-protein associations by co-occurrence of proteins in complexes recovered using IP-MS
Measurement: protein complex by immuno-precipitation followed by mass spectrometry

Genes (4):
- LRRC10 (leucine rich repeat containing 10)
- RNF123 (ring finger protein 123)
- PRSS55 (serine protease 55)
- IFT172 (intraflagellar transport 172)
